Gene set: pleural mesothelium
Species: Homo sapiens
Database: Harmonizome dataset TISSUES Text-mining Tissue Protein Expression Evidence Scores
Description: Mesothelium: the layer of flat cells, derived from the mesoderm, that line the coelom or body cavity of the embryo. In the adult, it forms the simple squamous epithelium that covers all true serous membranes (peritoneum, pericardium, pleura). (BRENDA Tissue and Enzyme Source Ontology, BTO_0003155)
Set type: tissue
Association: protein-tissue associations from automated text-mining of biomedical literature
Measurement: association by text-mining

Genes (107):
- RPL18A (ribosomal protein L18a)
- AQP1 (aquaporin 1 (Colton blood group))
- DDX39A (DExD-box helicase 39A)
- PSMA6 (proteasome 20S subunit alpha 6)
- CXCL8 (C-X-C motif chemokine ligand 8)
- RBM8A (RNA binding motif protein 8A)
- AQP12A (aquaporin 12A)
- TNF (tumor necrosis factor)
- JUN (Jun proto-oncogene, AP-1 transcription factor subunit)
- TGFB1 (transforming growth factor beta 1)
- COPB2 (coat protein complex I subunit beta 2)
- SERPINE1 (serpin family E member 1)
- CCL2 (C-C motif chemokine ligand 2)
- RDH10 (retinol dehydrogenase 10)
- CCL20 (C-C motif chemokine ligand 20)
- SPG7 (SPG7 matrix AAA peptidase subunit, paraplegin)
- AQP11 (aquaporin 11)
- SCNN1D (sodium channel epithelial 1 subunit delta)
- IL1B (interleukin 1 beta)
- PLG (plasminogen)
- CAT (catalase)
- MSLN (mesothelin)
- COPA (coat protein complex I subunit alpha)
- SOD2 (superoxide dismutase 2)
- PEA15 (proliferation and apoptosis adaptor protein 15)
- FOS (Fos proto-oncogene, AP-1 transcription factor subunit)
- PLAGL1 (PLAG1 like zinc finger 1)
- PRCP (prolylcarboxypeptidase)
- POLR2A (RNA polymerase II subunit A)
- MIR214 (microRNA 214)
- SEMA3C (semaphorin 3C)
- PRDX4 (peroxiredoxin 4)
- FOSL1 (FOS like 1, AP-1 transcription factor subunit)
- FN1 (fibronectin 1)
- DNAJA1 (DnaJ heat shock protein family (Hsp40) member A1)
- SIM2 (SIM bHLH transcription factor 2)
- F3 (coagulation factor III, tissue factor)
- CCL3 (C-C motif chemokine ligand 3)
- ICAM1 (intercellular adhesion molecule 1)
- SIM1 (SIM bHLH transcription factor 1)
- CLTC (clathrin heavy chain)
- CLNS1A (chloride nucleotide-sensitive channel 1A)
- PRDX5 (peroxiredoxin 5)
- S100A4 (S100 calcium binding protein A4)
- PLAU (plasminogen activator, urokinase)
- TERT (telomerase reverse transcriptase)
- COX5A (cytochrome c oxidase subunit 5A)
- PRDX3 (peroxiredoxin 3)
- CCL27 (C-C motif chemokine ligand 27)
- CALB2 (calbindin 2)
- PDGFA (platelet derived growth factor subunit A)
- CCR6 (C-C motif chemokine receptor 6)
- ALB (albumin)
- EGFR (epidermal growth factor receptor)
- CDH1 (cadherin 1)
- IL9 (interleukin 9)
- SMAD2 (SMAD family member 2)
- NCOA2 (nuclear receptor coactivator 2)
- JUNB (JunB proto-oncogene, AP-1 transcription factor subunit)
- CLCN3 (Cl-/H+ antiporter 3)
- TFPI (tissue factor pathway inhibitor)
- NR4A2 (nuclear receptor subfamily 4 group A member 2)
- CLDN7 (claudin 7)
- MX2 (MX dynamin like GTPase 2)
- COL18A1 (collagen type XVIII alpha 1 chain)
- IL16 (interleukin 16)
- KRT4 (keratin 4)
- MMP8 (matrix metallopeptidase 8)
- TP53 (tumor protein p53)
- EFNA1 (ephrin A1)
- KRT15 (keratin 15)
- GSR (glutathione-disulfide reductase)
- CA7 (carbonic anhydrase 7)
- KRT8 (keratin 8)
- WNT2 (Wnt family member 2)
- ITGAV (integrin subunit alpha V)
- GRK2 (G protein-coupled receptor kinase 2)
- MCRIP2 (MAPK regulated corepressor interacting protein 2)
- HMOX1 (heme oxygenase 1)
- IL3 (interleukin 3)
- IL22 (interleukin 22)
- PITX1 (paired like homeodomain 1)
- PROCR (protein C receptor)
- MIR17 (microRNA 17)
- RARRES1 (retinoic acid receptor responder 1)
- MMP2 (matrix metallopeptidase 2)
- ITGB4 (integrin subunit beta 4)
- SERPINC1 (serpin family C member 1)
- PRDX1 (peroxiredoxin 1)
- EPHA2 (EPH receptor A2)
- THBD (thrombomodulin)
- CSF2 (colony stimulating factor 2)
- TYRO3 (TYRO3 protein tyrosine kinase)
- SIRT1 (sirtuin 1)
- FGFR2 (fibroblast growth factor receptor 2)
- FGFR1 (fibroblast growth factor receptor 1)
- CDH3 (cadherin 3)
- RET (ret proto-oncogene)
- IRS1 (insulin receptor substrate 1)
- TNC (tenascin C)
- IGFBP3 (insulin like growth factor binding protein 3)
- AKT1 (AKT serine/threonine kinase 1)
- PARP1 (poly(ADP-ribose) polymerase 1)
- ABCB1 (ATP binding cassette subfamily B member 1)
- MTOR (mechanistic target of rapamycin kinase)
- DPYD (dihydropyrimidine dehydrogenase)
- BAX (BCL2 associated X, apoptosis regulator)
